GO term: protein hexamerization
Species: Dictyostelium discoideum
Database: Gene Ontology annotations
Description: The formation of a protein hexamer, a macromolecular structure consisting of six noncovalently associated identical or nonidentical subunits.
Identifier: GO:0034214
Synonyms: protein hexamer assembly; protein hexamer biosynthesis; protein hexamer biosynthetic process; protein hexamer formation
Parent terms: is a protein complex oligomerization
Aspect: biological process
Evidence codes: IEA electronic annotation

Genes annotated directly (1):
- DDB_G0287165 (AAA ATPase domain-containing protein): involved in, IEA
